# podocyte development (GO:0072015)

Organism: Rattus norvegicus
Source: miEAA, GO Annotations indirect mature

microRNAs (1):
rno-miR-652-3p
